# D-ribose metabolic process

Organism: Saccharomyces cerevisiae S288C
Source: Gene Ontology annotations
Aspect: biological process
Evidence codes: IBA biological aspect of ancestor; IEA electronic annotation

The chemical reactions and pathways involving D-ribose (ribo-pentose). As beta-D-ribofuranose, D-ribose forms the glycose group of all ribonucleosides, ribonucleotides and ribonucleic acids, and also of ribose phosphates, various glycosides, some coenzymes and some forms of vitamin B12.

Genes annotated directly (2):
- RBK1 (putative ribokinase): involved in, IEA
- RKI1 (ribose-5-phosphate isomerase RKI1): involved in, IBA

Identifier: GO:0006014
Synonyms: D-ribose metabolism
Parent terms: is a pentose metabolic process
Child terms with annotated genes: D-ribose catabolic process (1)
